Human immunodeficiency virus Envelope messenger RNA (HIV env mRNA)
Therapeutic Target Database, successful target

Gene: HIV env mRNA
Synonyms: HIV-1 HXB2 envelope glycoprotein gp160 (mRNA); HIV-1 HXB2 env polyprotein (mRNA)
Class: mRNA target
Function: Envelope glycoprotein gp160: Oligomerizes in the host endoplasmic reticulum into predominantly trimers. In a second time, gp160 transits in the host Golgi, where glycosylation is completed. The precursor is then proteolytically cleaved in the trans-Golgi and thereby activated by cellular furin or furin-like proteases to produce gp120 and gp41.

Drugs by highest clinical status
Approved: VRX496
